negative regulation of glycolytic process through fructose-6-phosphate
Homo sapiens, Gene Ontology annotations

Any process that stops, prevents or reduces the frequency, rate or extent of glycolytic process through fructose-6-phosphate.

Identifier: GO:1904539
Synonyms: down regulation of glycolysis through fructose-6-phosphate; down regulation of glycolytic process through fructose-6-phosphate; down-regulation of glycolysis through fructose-6-phosphate; down-regulation of glycolytic process through fructose-6-phosphate; downregulation of glycolysis through fructose-6-phosphate; downregulation of glycolytic process through fructose-6-phosphate
Parent terms: is a negative regulation of glycolytic process
Regulates: negatively regulates glycolytic process through fructose-6-phosphate
Aspect: biological process
Evidence codes: IEA electronic annotation

Genes annotated directly (3):
- PRKACA (protein kinase cAMP-activated catalytic subunit alpha): involved in, IEA
- PPP2CA (protein phosphatase 2 catalytic subunit alpha): involved in, IEA
- PFKFB1 (6-phosphofructo-2-kinase/fructose-2,6-biphosphatase 1): involved in, IEA
